Organism: Mus musculus
Source: Alliance of Genome Resources curated wild-type expression
Aspect: anatomical structure

Genes expressed here (12):
- Dip2a (disco interacting protein 2 homolog A): (TS28, knock-in reporter) PMID:26605542
- Emx2 (empty spiracles homeobox 2): (TS28, RT-PCR) PMID:18304314
- Lbx2 (ladybird homeobox 2): (TS28, RT-PCR) PMID:18304314; (TS28, RNA in situ) PMID:18304314; 2 more
- Pkd1 (polycystin 1, transient receptor potential channel interacting): (TS24, knock-in reporter) PMID:23933588; (TS27, knock-in reporter) PMID:23933588
- Gbx1 (gastrulation brain homeobox 1): (TS28, RT-PCR) PMID:18304314
- Eppin (epididymal peptidase inhibitor): (TS28, western) PMID:12909348; (TS28, immunohistochemistry) PMID:12909348
- Ly6k (lymphocyte antigen 6 family member K): (TS28, immunohistochemistry) PMID:20920470
- Fscb (fibrous sheath CABYR binding protein): (TS28, immunohistochemistry) PMID:17855365
- Dmbx1 (diencephalon/mesencephalon homeobox 1): (TS28, RT-PCR) PMID:18304314
- Prrx2 (paired related homeobox 2): (TS28, RT-PCR) PMID:18304314
- Gpx5 (glutathione peroxidase 5): (TS28, western) PMID:18577359; (TS28, RT-PCR) PMID:18577359; 1 more
- Prnp (prion protein): (TS28, RNA in situ)

Further genes annotated to more specific terms (3):
Lipg, Nkx1-2, Tspo

Structure: caput epididymis
Identifier: EMAPA:19291
Parent terms: part of epididymis
Child terms with annotated genes: epithelium of caput of epididymis (2); epididymal duct (2)
